Disease: autosomal recessive nonsyndromic deafness 23
Species: Caenorhabditis elegans
Database: Alliance of Genome Resources disease annotations
Description: An autosomal recessive nonsyndromic deafness that is characterized by prelingual onset with severe to profound, stable hearing loss and has material basis in mutation in the PCDH15 gene on chromosome 10q21.
Identifier: DOID:0110481
Synonyms: autosomal recessive deafness 23; AUTOSOMAL RECESSIVE NONSYNDROMIC HEARING LOSS 23; DFNB23
Parent terms: is a autosomal recessive nonsyndromic deafness
Evidence codes: IEA electronic annotation

Associated genes (1):
- cdh-5 (Cadherin domain-containing protein): implicated via orthology, IEA based on PCDH15 (Hsa), Pcdh15 (Mmu)
